regulation of ATP-dependent activity
Homo sapiens, Gene Ontology annotations

Any process that modulates the rate of an ATP-dependent activity.

Identifier: GO:0043462
Synonyms: regulation of adenosinetriphosphatase activity; regulation of ATPase activity
Parent terms: is a regulation of molecular function
Child terms with annotated genes: negative regulation of ATP-dependent activity (12); positive regulation of ATP-dependent activity (18); regulation of ATPase-coupled calcium transmembrane transporter activity (5); regulation of RNA helicase activity (1)
Aspect: biological process
Evidence codes: IDA direct assay

Genes annotated directly (2):
- TNNT3 (troponin T3, fast skeletal type): involved in, IDA PMID:17194691
- TPM2 (tropomyosin 2): involved in, IDA PMID:17194691

Further genes annotated to more specific terms (30):
TOR1AIP1 PLSCR1 UBLCP1 TSC1 DNAJB2 FGF10 DNAJC9 OXA1L ATP2A1 PLN PAM16 TLR9 HNRNPU TNNT2 CHTOP GABARAPL2 VCPKMT SSBP1 AHSA1 TNNC1 SETMAR STRIT1 TP53 DNAJB11 RGN
CASC3 TNNI3 TOR1AIP2 DNAJC24 SLN
